Organism: Homo sapiens
Source: Enrichr library PFOCR Pathways 2023
Set type: genes read from a pathway figure of a published paper
Resource: https://pfocr.wikipathways.org/

Genes (28):
- RYK (receptor like tyrosine kinase)
- DAAM1 (dishevelled associated activator of morphogenesis 1)
- CUL1 (cullin 1)
- SMAD4 (SMAD family member 4)
- SOST (sclerostin)
- BAMBI (BMP and activin membrane bound inhibitor)
- APC (APC regulator of Wnt signaling pathway)
- LGR6 (leucine rich repeat containing G protein-coupled receptor 6)
- JUN (Jun proto-oncogene, AP-1 transcription factor subunit)
- SIAH1 (siah E3 ubiquitin protein ligase 1)
- ROCK2 (Rho associated coiled-coil containing protein kinase 2)
- SMAD3 (SMAD family member 3)
- INVS (inversin)
- RNF43 (ring finger protein 43)
- RBX1 (ring-box 1)
- SKP1 (S-phase kinase associated protein 1)
- MYC (MYC proto-oncogene, bHLH transcription factor)
- WIF1 (Wnt inhibitory factor 1)
- LGR5 (leucine rich repeat containing G protein-coupled receptor 5)
- LGR4 (leucine rich repeat containing G protein-coupled receptor 4)
- NOTUM (notum, palmitoleoyl-protein carboxylesterase)
- RBX1-PS
- WNT11 (Wnt family member 11)
- LRP5 (LDL receptor related protein 5)
- ZNRF3 (zinc and ring finger 3)
- LRP6 (LDL receptor related protein 6)
- CER1 (cerberus 1, DAN family BMP antagonist)
- NLK (nemo like kinase)

Set: PMC7901191 F9
Study: PMC7901191
